Organism: Homo sapiens
Source: Harmonizome dataset DisGeNET Gene-Disease Associations
Set type: disease
Association: gene-disease associations curated from genetic association studies
Measurement: genetic association by data aggregation from genome-wide association and other genetic association studies

Genes (10):
HSD17B3, AR, DHRS11, NADK2, AKR1D1, HSD17B7, TH, HSD17B13, SRD5A2, MTRR

Set: Deficiency Of Reductase
Link: https://www.disgenet.org/browser/0/1/0/C1291316
